Alzheimers disease
Mus musculus, PTMsigDB

Category: disease-associated sites curated by PhosphoSitePlus

Proteins with sites that go up (15):
- Add1 (adducin 1): T445 up; S724 up; PMID 33771994
- Add2 (adducin 2): S712 up; PMID 33771994
- Apex1 (apurinic/apyrimidinic endonuclease 1): T232 up; PMID 20473298
- App (amyloid beta precursor protein): S679 up; S697 up; PMID 21527912, 32727580, 33519377
- Dpysl2 (dihydropyrimidinase-like 2): T555 up; PMID 33771994
- Gsk3b (glycogen synthase kinase 3 beta): Y216 up; PMID 34987593
- Hsf1 (heat shock factor 1): T142 up; PMID 25406061
- Kcnd2 (potassium voltage-gated channel, Shal-related family, member 2): S616 up; PMID 25541422
- Mapt (microtubule-associated protein tau): S491 up; S494 up; S506 up; T497 up; T504 up; T523 up; S688 up; S696 up; S701 up; S490 up; K466-ac up; PMID 24893984, 25465240, 34987593, 31645758, 10460255, 32660121 and 2 more
- Marcks (myristoylated alanine rich protein kinase C substrate): S46 up; PMID 27557632
- Mecp2 (methyl CpG binding protein 2): S421 up; PMID 33551790
- Ppp2ca (protein phosphatase 2 (formerly 2A), catalytic subunit, alpha isoform): Y307 up; PMID 18208556
- Set (SET nuclear proto-oncogene): S9 up; PMID 29760653
- Srpk2 (serine/arginine-rich protein specific kinase 2): T485 up; PMID 30373880
- Tnfaip1 (tumor necrosis factor, alpha-induced protein 1 (endothelial)): S280 up; PMID 33159672

Proteins with sites that go down (4):
- Grin2b (glutamate receptor, ionotropic, NMDA2B (epsilon 2)): Y1472 down; PMID 20427654
- Gsk3a (glycogen synthase kinase 3 alpha): S21 down; PMID 15033922
- P68433: S57 down; T58 down
- Prkaa2 (protein kinase, AMP-activated, alpha 2 catalytic subunit): T172 down; PMID 34497121
